GO term: regulation of compound eye retinal cell programmed cell death
Species: Drosophila melanogaster
Database: Gene Ontology annotations
Description: Any process that modulates the frequency, rate or extent of programmed cell death that occurs in the compound eye retina.
Identifier: GO:0046669
Parent terms: is a regulation of retinal cell programmed cell death
Regulates: regulates compound eye retinal cell programmed cell death
Child terms with annotated genes: positive regulation of compound eye retinal cell programmed cell death (5); negative regulation of compound eye retinal cell programmed cell death (7)
Aspect: biological process
Evidence codes: IMP mutant phenotype

Genes annotated directly (2):
- Cyt-c-d (Cytochrome c distal): involved in, IMP PMID:16906130
- Mer (Merlin): involved in, IMP PMID:17258190

Further genes annotated to more specific terms (12):
Apc, Diap1, ec, Egfr, Galphaq, klu, lz, morgue, ninaE, norpA, Ras85D, wg
